Disease: Obstructive nephropathy
Species: Homo sapiens
Database: DisGeNET, all sources
UMLS: C0149939
Class: Disease or Syndrome

Score 0.1 to 0.3 (1):
- EXOC5 (exocyst complex component 5)

Score below 0.1, mostly text-mined (94):
TGFB1, HGF, AGT, CCN2, HSPA4, ID1, MAPK1, CCL2, CCN4, TREM1, ADORA2A, AGTR2, ARG1, ARG2, B2M, C3AR1, CAV1, CBS, CRK, MAPK14, CTNNB1, EGF, EPHB2, ERBB4, F2R,
FN1, GABPA, GJA1, GSTA3, HIF1A, HSPB1, HSPB2, IFNG, ILK, LCN2, SMAD2, SMAD3, MMP9, NFE2L2, NOTCH3, CCN3, NPPC, OSM, PRDX1, SERPINE1, PDGFRB, PIK3CA, PIK3CB, PIK3CD, PIK3CG,
PLG, PPARA, PTPA, LGMN, REN, S100A4, S100A8, S100A9, CCL5, SFRP1, SKIL, SLC12A1, SMARCA4, SPP1, STAT3, TAT, TBX1, TFPI, TRPC6, TYROBP, VEGFA, AIMP2, VNN1, HSPB3, SLC13A2,
GRAP2, BABAM2, EFS, NOD1, AHSA1, DKK1, DTX4, RNF19A, POLDIP2, HAVCR1, SETD2, POLR3E, SEMA6A, IGAN1, NOD2, SLCO6A1, GSTK1, MIR299, MIR300
